# Bullous pemphigoid

Organism: Homo sapiens
Source: Enrichr library DisGeNET
Set type: genes associated with a disease
Resource: https://www.disgenet.org

Genes (59):
VCAM1, TNFSF12-TNFSF13, IL4, CXCL8, VEGFA, FCGR3A, CD40, TPMT, IL2RA, SDS, PRPF6, ABCC8, CD81, MMP9, ABCC11, TNFSF12, ITGB1, SELPLG, FOXP3, COL17A1, IQGAP1, S100A8, NFE2, CHP1, DCTN3,
DSP, HLA-DQB1, DYNC1H1, ICAM1, DSG3, HSP90AA1, IGHE, ITGA6, LAMB3, DST, TNFRSF12A, ITGB4, GYPC, PLG, IL5, ISG20, TNF, IFNA13, CCL18, SELL, DSG1, BCL2, GLB1, MMP3, MIF,
SELE, HLA-DRB1, ITGB3, IFNA1, CD22, PHB2, S100A9, PLEC, PLAU
